Organism: Homo sapiens
Source: Harmonizome dataset HMDB Metabolites of Enzymes
Set type: metabolite
Association: protein-metabolite associations by manual literature curation
Measurement: association by literature curation

Genes (34):
APOA1 APOA4 APOA5 APOB APOC3 APOE CD36 CEL CES1 CETP CPT1A CPT1B CPT2 DGAT1 DGAT2 LIPA LIPC LIPE LIPF LIPG LPL MGLL MOGAT1 MOGAT2 MOGAT3
MTTP P4HB PLB1 PNLIP PNLIPRP1 PNLIPRP2 PNPLA3 PNPLA4 SLC27A1

Gene set: TG(20:0/18:3(6Z,9Z,12Z)/18:3(6Z,9Z,12Z))
Link: http://www.hmdb.ca/metabolites/HMDB45905
